# negative regulation of autophagosome maturation (GO:1901097)

Organism: Mus musculus
Source: miEAA, GO Annotations indirect mature

microRNAs (1):
- mmu-miR-758-3p
